Huntington disease-like 1
Homo sapiens, GenCC gene-disease validity submissions

Identifier: MONDO:0011299

Genes (1):
- PRNP (prion protein (Kanno blood group)): strong (autosomal dominant, Genomics England PanelApp); supportive (autosomal dominant, Orphanet) PMID:11593450 PMID:24275071
